# HEY1 (hes related family bHLH transcription factor with YRPW motif 1)

Organism: Homo sapiens
Source: ChEA3 tissue library, retina
Content: genes co-expressed with the factor in samples of this tissue

Co-expressed genes (299):
ATOH7, POU4F2, ELAVL4, RP11-166N6.3, PLEKHG1, SLC18A2, S1PR3, KLHL1, RP11-166N6.1, SLC38A4, LGR5, NHLH2, TMEM169, ELAVL2, SLIT2, SPSB4, RNF175, CNTN2, DLX1, CCNA1, SAA3P, FGF19, SLIT1, CTC-278L1.1, TOX,
BCL7A, POU6F2, SP8, TEX26, FGFBP3, BHMT, HMGCR, SYT7, FOXI3, SFRP2, MSANTD3-TMEFF1, LRRC55, TTC29, FNDC5, SOX11, DLX2, CFAP95, ENKUR, NHLH1, RP11-551L14.8, SMAD9, NKAIN1, HMGCS1, KCNMB2, GREB1,
ISL1, XPR1, EBF1, FRRS1L, NDST4, FAR2, PLEKHG4B, ABCB11, NASP, RNF10P1, SCUBE3, RP11-57G22.1, PLEKHA8, NDST3, MLLT11, SESTD1, ZIC5, NAALAD2, ONECUT2, JAKMIP2, RP11-599J14.2, MAPK8, KCNMB4, TENM3, TFAP2D,
MACROH2A2, ZFTA, KCTD16, CHRNB3, TRIM71, RP11-248C1.3, IRS4, LRFN5, TRIM45, KIF5C, DACH2, COL25A1, DTX4, NPY5R, CXCR4, KLHL14, RP6-24A23.6, CD200, AGPAT4, FIGN, CNR1, NSG1, FZD5, KLF7, TRIM24,
FOXN4, FGF9, RAB31, CD24, CHD4, DPYSL5, ZIC2, RP13-685P2.8, DCX, STMN2, CA8, PAX6, SIT1, TDRD10, DCC, ATP6V1B1, IRX2, STOX2, PRSS46P, TMEM178A, CEP41, PTPRO, CCDC112, CAVIN4, TUBA1A,
LRRC10B, MAPK10, FNBP1L, TEKT2, RP3-403A15.5, UBTD2, KIAA0408, GALP, WDR48, TMSB15A, SMIM18, PTF1A, HNRNPDL, GNAT3, PDE7A, DCLK1, ZBTB39, HS3ST5, VANGL2, EBF3, E2F5, STX7, SKIDA1, MSH5-SAPCD1, DNAI1,
RP11-113D6.3, DACH1, ELOCP21, WASF1, CALM2, RNF38, GAP43, SCHIP1, TUBB2B, CRABP1, TEX21P, TEKT1, PTMA, CUX2, ZNF22, CNTN6, PGM2L1, SLC4A8, SVBP, NEK3, DAPL1, ZC2HC1A, SLC7A3, NOVA2, IPMKP1,
POU3F1, RNF144A, FSTL4, ACVR2B, NUP62CL, NUDT11, SPAG17, RFPL4B, ADGRL2, ZSCAN9, ZBBX, STMN1, COL2A1, H3-3A, SLITRK5, TSTD2, COL9A1, CNIH2, TMTC4, CDC7, CLEC4F, PURG, TAC1, C14orf39, NUP210P3,
TMEFF1, NKAIN3, FAM13C, MMRN1, INSRR, SMTNL1, CAMK4, INPP5F, MEX3A, MYO16, CLRN1, ZDHHC11, CLVS2, SOX3, UNC5C, CBLN2, RIMS3, GRIA2, FXYD6-FXYD2, RP11-524C21.1, RP11-616K6.1, NAP1L1, P2RX3, PLXNC1, HDAC2,
REM2, P2RY12, EPHA6, RP11-420K14.2, SMARCAD1, ATL1, GAL3ST4, CYP2C8, RP11-213G2.5, RP11-90P16.1, ACAT2, HNRNPA1, RASSF10, ADD2, TAFA2, PRSS45P, MAN1A1, GSK3B, ZIC3, PBX2, CEP15, CYP2R1, AC060834.2, MARCKSL1, MED4,
SOX2, LDLRAD3, CNTN5, RP13-685P2.7, C14orf132, ANO1, SDK1, FYN, HNRNPA0, REEP1, ARHGAP21, EFS, AC005534.6, MAP3K7, ZNF738, GNG2, RP11-472F14.4, UBXN2B, KLHL35, ZNF117, RP11-359E7.3, TFDP2, DMTF1, VASH2, GLI1,
PTCH1, ADAM11, SEZ6L, TMEM121B, RCOR2, ADAMTS18, FXYD6, CASD1, HNRNPA1L2, ZNF512, RCBTB2, CCDC39, CTD-2335O3.2, NWD2, TCEAL7, H2BW2, SEMA6A, DYNC1LI1, AKAP6, REV1, SHISA6, SH3BGRL2, ZSWIM2, RAB2B
